Structure: SM2R.app
Species: Caenorhabditis elegans
Database: Alliance of Genome Resources curated wild-type expression
Description: post-embryonic cell of pedigree SM2R.app
Identifier: WBbt:0007330
Parent terms: is a post-embryonic cell

Genes expressed here (1):
- dig-1 (Mesocentin): (Nematoda Life Stage, in situ reporter) PMID:16887823
